nitrate transmembrane transporter activity
Macaca mulatta, Gene Ontology annotations

Enables the transfer of nitrate ions (NO3-) from one side of a membrane to the other.

Identifier: GO:0015112
Parent terms: is a transmembrane transporter activity
Aspect: molecular function
Evidence codes: IBA biological aspect of ancestor

Genes annotated directly (1):
- AQP6 (aquaporin 6): enables, IBA
